Gene set: phospholipid translocation (GO:0045332)
Species: Caenorhabditis elegans
Database: WormEnrichr library GO Biological Process AutoRIF Predicted zscore
Set type: genes predicted for the term from their co-expression with genes already linked to it

Genes (200):
aakg-1, aakg-4, ace-2, acy-4, adah-1, adm-2, aex-1, aex-3, akap-1, alh-8, ampd-1, azin-1, B0303.11, B0546.3, bam-2, bar-1, bris-1, brp-1, C15H9.4, C18B2.4, C26D10.6, C34F6.10, C44H9.5, camt-1, catp-1,
catp-7, cdap-2, cebp-1, ceh-18, cest-26, clh-1, clp-4, crim-1, cyld-1, cyp-33C7, D2030.2, daf-4, daf-5, daf-8, dapk-1, dgk-5, dkf-2, dlk-1, dnbp-1, drh-2, dyn-1, eat-17, eat-6, egl-10, egl-19,
egl-4, egl-44, egl-8, epg-5, F09G2.1, F13D2.1, F28C1.3, F32B5.6, F40F8.5, F46G10.2, F54D1.6, F55H12.3, fbxl-1, frm-1, frm-7, fshr-1, gcy-28, gei-1, gem-1, gid-2, glt-4, gon-2, gpcp-1, H10D12.2, hda-4,
hgap-2, hif-1, hipr-1, hir-1, hlh-11, htrl-1, hum-1, hxk-2, ifo-1, ipla-2, ipla-7, itr-1, itx-1, jph-1, K05F1.6, K09E9.1, K09F6.10, K09F6.9, kcc-2, kdin-1, kin-2, klf-1, klp-4, kola-2, kola-5,
let-23, lfe-2, lfi-1, lin-59, lip-1, lst-6, mbl-1, mca-3, mef-2, mgl-2, mlk-1, mnk-1, mop-25.1, mpz-1, msi-1, mth-1, ncr-1, ncs-2, nep-2, nhl-2, nhr-27, nhr-5, nhr-88, nhx-4, nkb-1,
npr-28, nxf-1, ogdh-1, olrn-1, pad-1, par-1, pde-2, pde-6, pept-3, pes-7, pezo-1, pgp-11, pitr-1, pkc-1, plc-1, pld-1, plx-1, pod-2, ppk-3, ppm-2, prk-1, R08F11.1, rabx-5, rbc-1, rbc-2,
rege-1, rle-1, rpm-1, rskn-2, saeg-1, scpl-1, scrm-1, sesn-1, skn-1, sma-10, sma-4, sma-9, spl-3, swt-1, syx-2, T01E8.1, T04C9.1, T12A7.2, T19D12.2, T19D12.6, T23F2.2, tat-1, tat-2, tax-6, tbc-14,
tep-1, tom-1, tpa-1, tps-1, trak-1, trpp-8, tub-2, ubc-8, unc-11, unc-116, unc-13, unc-16, unc-53, unk-1, vhp-1, W09D10.4, wdfy-3, xbx-5, Y102A11A.3, Y47G6A.5, Y71G10AR.4, zig-11, ZK121.2, ZK470.2, ztf-17
